NADPH binding
Danio rerio, Gene Ontology annotations

Binding to the reduced form, NADPH, of nicotinamide-adenine dinucleotide phosphate, a coenzyme involved in many redox and biosynthetic reactions.

Identifier: GO:0070402
Synonyms: NADP (reduced) binding; reduced NADP binding; reduced nicotinamide adenine dinucleotide phosphate binding
Parent terms: is a anion binding; is a NADP binding
Aspect: molecular function
Evidence codes: IBA biological aspect of ancestor

Genes annotated directly (1):
- cryz (crystallin, zeta (quinone reductase)): enables, IBA
